Organism: Candidozyma auris
Source: Gene Ontology annotations
Aspect: molecular function
Evidence codes: IEA electronic annotation

Genes annotated directly (3):
- B9J08_001702: enables, IEA
- CJI97_002364: enables, IEA
- CJI97_004998: enables, IEA

GO term: aconitate hydratase activity
Catalysis of the reaction: citrate = isocitrate. The reaction occurs in two steps: (1) citrate = cis-aconitate + H2O, (2) cis-aconitate + H2O = isocitrate. This reaction is the interconversion of citrate and isocitrate via the labile, enzyme-bound intermediate cis-aconitate. Water is removed from one part of the citrate molecule and added back to a different atom to form isocitrate.
Identifier: GO:0003994
Synonyms: aconitase activity
Parent terms: is a hydro-lyase activity
